Organism: Bos taurus
Source: Gene Ontology annotations
Aspect: molecular function
Evidence codes: IEA electronic annotation

Genes annotated directly (3):
- ST3GAL1 (ST3 beta-galactoside alpha-2,3-sialyltransferase 1): enables, IEA
- ST3GAL2 (ST3 beta-galactoside alpha-2,3-sialyltransferase 2): enables, IEA
- ST3GAL4 (ST3 beta-galactoside alpha-2,3-sialyltransferase 4): enables, IEA

GO term: beta-D-galactosyl-(1->3)-N-acetyl-beta-D-galactosaminide alpha-2,3- sialyltransferase activity
Catalysis of the reaction: beta-D-galactosyl-(1->3)-N-acetyl-beta-D-galactosaminyl derivative + CMP-N-acetyl-beta-neuraminate = N-acetyl-alpha-neuraminyl-(2->3)-beta-D-galactosyl-(1->3)-N-acetyl-beta-D-galactosaminyl derivative + CMP + H+.
Identifier: GO:0047288
Synonyms: monosialoganglioside sialyltransferase
Parent terms: is a sialyltransferase activity
